fzd9
Homo sapiens, Harmonizome dataset GeneRIF Biological Term Annotations

frizzled class receptor 9. Members of the 'frizzled' gene family encode 7-transmembrane domain proteins that are receptors for Wnt signaling proteins. The FZD9 gene is located within the Williams syndrome common deletion region of chromosome 7, and heterozygous deletion of the FZD9 gene may contribute to the Williams syndrome phenotype. FZD9 is expressed predominantly in brain, testis, eye, skeletal muscle, and kidney. [provided by RefSeq, Jul 2008] (NCBI Entrez Gene Database, 8326)

Set type: biological term
Association: gene-biological term associations from literature-supported statements describing functions of genes
Measurement: association by literature curation

Genes (5):
- CTNNBIP1 (catenin beta interacting protein 1)
- FZD9 (frizzled class receptor 9)
- PPARG (peroxisome proliferator activated receptor gamma)
- WNT2 (Wnt family member 2)
- WNT7A (Wnt family member 7A)
